Organism: Danio rerio
Source: Alliance of Genome Resources disease annotations
Evidence codes: IEA electronic annotation

Associated genes (1):
- lrp4 (low density lipoprotein receptor-related protein 4): implicated via orthology, IEA based on LRP4 (Hsa)

Disease: congenital myasthenic syndrome 17
A congenital myasthenic syndrome that has material basis in compound heterozygous mutation in the LRP4 gene on chromosome 11p11.
Identifier: DOID:0110674
Synonyms: CMS17
Parent terms: is a autosomal recessive disease; is a congenital myasthenic syndrome
